Disease: autosomal recessive intellectual developmental disorder 63
Species: Homo sapiens
Database: Rat Genome Database disease ontology annotations
Description: An autosomal recessive intellectual developmental disorder that has material basis in homozygous mutation in the CAMK2A gene on chromosome 5q32.
Identifier: DOID:0081224
Synonyms: INTELLECTUAL DISABILITY, AUTOSOMAL RECESSIVE 63; mental retardation, autosomal recessive 63; MRT63
Parent terms: is a autosomal recessive intellectual developmental disorder
Evidence codes: IAGP association of genotype and phenotype

Genes annotated directly (1):
- CAMK2A (calcium/calmodulin dependent protein kinase II alpha): IAGP from OMIM; IAGP from ClinVar PMID:25741868
